Compound: TAUROLITHOCHOLIC ACID
Species: Homo sapiens
Database: Probes & Drugs

Targets (7):
- ABCC4 (ATP binding cassette subfamily C member 4 (PEL blood group)): cellular pActivity 4.7
- EPHA2 (EPH receptor A2): biochemical pActivity 4.14
- GPBAR1 (G protein-coupled bile acid receptor 1): biochemical pActivity 6.48; cellular pActivity 6.28
- TAS2R1 (taste 2 receptor member 1): agonist
- TAS2R14 (taste 2 receptor member 14): agonist
- TAS2R46 (taste 2 receptor member 46): agonist
- VDR (vitamin D receptor): biochemical pActivity 4.84
